Organism: Homo sapiens
Source: Enrichr library DisGeNET
Set type: genes associated with a disease
Resource: https://www.disgenet.org

Genes (12):
- MDK (midkine)
- S100A8 (S100 calcium binding protein A8)
- ATG16L1 (autophagy related 16 like 1)
- SLC27A5 (solute carrier family 27 member 5)
- ANGPT2 (angiopoietin 2)
- CEL (carboxyl ester lipase)
- FLVCR1 (FLVCR choline and heme transporter 1)
- TNF (tumor necrosis factor)
- PARP9 (poly(ADP-ribose) polymerase family member 9)
- CELP (carboxyl ester lipase pseudogene)
- LTF (lactotransferrin)
- ACTN1 (actinin alpha 1)

Set: Pneumonia, Ventilator-Associated
